Inh L5-6 PVALB ZFPM2-AS1 - Brain
Homo sapiens, Enrichr library HuBMAP ASCTplusB augmented 2022

Set type: marker genes of a cell type
Resource: https://hubmapconsortium.github.io/ccf-asct-reporter/

Genes (103):
ABAT ADCY2 ADGRL3 ADGRV1 ADRA1A AKAP6 AMY2B ARHGEF9 ASB4 ATP10B ATP13A5 BRINP3 C3orf70 CCDC144CP CCDC62 CDH12 CDKL5 CFAP221 CLASP2 CNTNAP5 CRB1 CSMD1 CSMD2 CSMD3 DCHS2
DCLK2 DNAAF9 DNAH6 DNAH7 DNAH9 DNM3 DPP10 DPY19L2P1 EFCAB6 EML6 ENOX1 FAM13C FAT3 FGF13 GALR1 GRID1 GRIK2 GRM7 GXYLT1P4 IGSF11 IL1RAPL1 ILDR2 JAKMIP2 KIF1B KIF6
LARGE1 LRP1B LRRC4C LRRC7 LRRTM2 LRRTM3 LRRTM4 LSAMP LUZP2 MAGI2 MCF2L2 MDGA2 MGAT4C MPPED2 MYO16 NALCN NIM1K NLGN3 NPAS3 NTRK3 PBX1 PCDH15 PCDH9 PPM1L PPP1R12B
PPP1R9A PPP2R2B RGR RUFY3 RYR3 SATB1 SCN1A SEMA6D SERTAD4BP SESN3 SHC4 SLITRK2 SNTG1 SORCS3 SOX5 SOX6 SRGAP3 ST8SIA1 SYT16 TMEM232 TNR TTLL7 UNC80 WDR17 XKR4
XYLT1 ZFPM2_AS1 ZNF471
